Gene list: PMC4795052 F4
Species: Homo sapiens
Database: Enrichr library PFOCR Pathways 2023
Study: PMC4795052
Set type: genes read from a pathway figure of a published paper
Resource: https://pfocr.wikipathways.org/

Genes (10):
- TSC2 (TSC complex subunit 2)
- ELF3 (E74 like ETS transcription factor 3)
- SMS (spermine synthase)
- MTOR (mechanistic target of rapamycin kinase)
- RICTOR (RPTOR independent companion of MTOR complex 2)
- SMS-PS
- TSC1 (TSC complex subunit 1)
- RHEB (Ras homolog, mTORC1 binding)
- ATG13 (autophagy related 13)
- EIF4E (eukaryotic translation initiation factor 4E)
